# binding of sperm to zona pellucida

Organism: Mus musculus
Source: Gene Ontology annotations
Aspect: biological process
Evidence codes: IBA biological aspect of ancestor; IDA direct assay; IEA electronic annotation; IGI genetic interaction; IMP mutant phenotype; IPI physical interaction; ISO sequence orthology; TAS traceable author statement

The process in which the sperm binds to the zona pellucida glycoprotein layer of the egg. The process begins with the attachment of the sperm plasma membrane to the zona pellucida and includes attachment of the acrosome inner membrane to the zona pellucida after the acrosomal reaction takes place.

Genes annotated directly (46):
- Clgn (calmegin): acts upstream of or within, IMP PMID:11784061; IMP PMID:9177349
- Acr (acrosin prepropeptide): acts upstream of or within, IGI with H1f6 PMID:15685642; IGI with Smcp PMID:15685642; IGI with Tnp2 PMID:15685642
- Tcp1 (t-complex protein 1): acts upstream of or within, IDA PMID:21880732 | involved in, IEA
- Slxl1 (Slx-like 1): acts upstream of or within, IMP PMID:21698294
- Cct2 (chaperonin containing TCP1 subunit 2): acts upstream of or within, IDA PMID:21880732 | involved in, IEA
- Spaca4 (sperm acrosome associated 4): involved in, IMP PMID:34556579; IEA; ISO
- Zp3 (zona pellucida glycoprotein 3): acts upstream of or within, IDA PMID:11739644; IPI with B4galt1 PMID:9374408 | involved in, IMP PMID:11417900; IGI with UniProtKB:P21754 PMID:9609824; IBA; ISO
- H1f6 (H1.6 linker histone, cluster member): acts upstream of or within, IGI with Acr PMID:15685642; IGI with Smcp PMID:15685642; IGI with Tnp2 PMID:15685642
- Cct7 (chaperonin containing TCP1 subunit 7): acts upstream of or within, IDA PMID:21880732 | involved in, IEA
- Cct5 (chaperonin containing TCP1 subunit 5): acts upstream of or within, IDA PMID:21880732
- Smcp (sperm mitochondria-associated cysteine-rich protein): acts upstream of or within, IGI with H1f6 PMID:15685642; IGI with Acr PMID:15685642; IGI with Tnp2 PMID:15685642
- Tnp2 (transition protein 2): acts upstream of or within, IGI with H1f6 PMID:15685642; IGI with Acr PMID:15685642; IGI with Smcp PMID:15685642
- Cct3 (chaperonin containing TCP1 subunit 3): acts upstream of or within, IDA PMID:21880732
- Adam1a (a disintegrin and metallopeptidase domain 1a): acts upstream of or within, IMP PMID:15194697 | involved in, IBA
- Aldoa (aldolase A, fructose-bisphosphate): involved in, ISO
- Spa17 (sperm autoantigenic protein 17): acts upstream of or within, TAS PMID:18689890 | involved in, IEA
- Zp3r (zona pellucida 3 receptor): acts upstream of or within, IDA PMID:21880732; IDA PMID:7604284 | involved in, IMP PMID:11417900; IDA PMID:7604284; ISO; IEA
- Atp8b3 (ATPase, class I, type 8B, member 3): acts upstream of or within, IMP PMID:14975727
- Hspa1b (heat shock protein family A (Hsp70) member 1B): acts upstream of or within, IDA PMID:21880732
- Tmprss12 (transmembrane (C-terminal) protease, serine 12): acts upstream of or within, IMP PMID:32529245
- Zpbp (zona pellucida binding protein): acts upstream of or within, IDA PMID:21880732 | involved in, IEA; IBA
- Tex101 (testis expressed gene 101): involved in, IMP PMID:23633567; IBA
- Pcsk4 (proprotein convertase subtilisin/kexin type 4): acts upstream of or within, IMP PMID:16371590
- Pmis2 (PMIS2 transmembrane protein): acts upstream of or within, IMP PMID:22621904
- Cct8 (chaperonin containing TCP1 subunit 8): acts upstream of or within, IDA PMID:21880732
- Crisp4 (cysteine-rich secretory protein 4): acts upstream of or within, IMP PMID:21865554
- Garin3 (golgi associated RAB2 interactor 3): acts upstream of or within, IMP PMID:38935810
- Izumo1 (izumo sperm-egg fusion 1): involved in, IBA; ISO
- Ubap2l (ubiquitin-associated protein 2-like): involved in, ISO
- Lypd4 (Ly6/Plaur domain containing 4): acts upstream of or within, IMP PMID:32040177
- B4galt1 (UDP-Gal:betaGlcNAc beta 1,4- galactosyltransferase, polypeptide 1): acts upstream of or within, IPI with Zp3 PMID:8089187; IMP PMID:9374408; IPI with Zp3 PMID:9374408
- Fer1l5 (fer-1 like family member 5): involved in, IMP PMID:36696506
- Adam3 (ADAM metallopeptidase domain 3): acts upstream of or within, IMP PMID:15194697; IDA PMID:16330764; IMP PMID:32529245 | involved in, IBA
- Hspa1l (heat shock protein 1-like): acts upstream of or within, IDA PMID:21880732
- Vdac2 (voltage-dependent anion channel 2): involved in, ISO
- Prss55 (serine protease 55): involved in, IDA PMID:30032357
- Zpbp2 (zona pellucida binding protein 2): acts upstream of or within, IDA PMID:21880732 | involved in, IEA; IBA
- Ly6k (lymphocyte antigen 6 family member K): acts upstream of or within, IMP PMID:24501175 | involved in, IBA
- Zp2 (zona pellucida glycoprotein 2): acts upstream of or within, IDA PMID:11739644 | involved in, IDA PMID:22472438; IBA
- Cct4 (chaperonin containing TCP1 subunit 4): acts upstream of or within, IDA PMID:21880732
- Zan (zonadhesin): acts upstream of or within, ISO
- Glipr1l1 (GLI pathogenesis-related 1 like 1): acts upstream of or within, IMP PMID:8260598
- Cct6a (chaperonin containing TCP1 subunit 6A): acts upstream of or within, IDA PMID:21880732
- Prss37 (serine protease 37): acts upstream of or within, IMP PMID:23553430
- Arsa (arylsulfatase A): acts upstream of or within, IMP PMID:12080020
- Fetub (fetuin beta): involved in, IMP PMID:23562279; IBA

Genes annotated directly: involved in, IBA (6):
Zp1, Adam18, Adam32, Adam5, Adam1b, Adam2

Identifier: GO:0007339
Parent terms: is a sperm-egg recognition
